Pranlukast
Homo sapiens, Harmonizome dataset HMDB Metabolites of Enzymes

Link: http://www.hmdb.ca/metabolites/HMDB15481
Set type: metabolite
Association: protein-metabolite associations by manual literature curation
Measurement: association by literature curation

Genes (8):
ABCC2, CYP2C9, CYP3A4, CYSLTR1, IL5, NFKB1, RNASE3, TNF
